Organism: Mus musculus
Source: Enrichr library Allen Brain Atlas 10x scRNA 2021
Set type: marker genes of a cell type
Resource: https://portal.brain-map.org/

Up-regulated or higher (25):
- Samd4 (sterile alpha motif domain containing 4)
- Tnks (tankyrase, TRF1-interacting ankyrin-related ADP-ribose polymerase)
- Dpysl5 (dihydropyrimidinase-like 5)
- St7 (suppression of tumorigenicity 7)
- Prkd1 (protein kinase D1)
- Plppr1 (phospholipid phosphatase related 1)
- Grb10 (growth factor receptor bound protein 10)
- Csdc2 (cold shock domain containing C2, RNA binding)
- Rgmb (repulsive guidance molecule family member B)
- Mamld1 (mastermind-like domain containing 1)
- Enho (energy homeostasis associated)
- Adra1b (adrenergic receptor, alpha 1b)
- Prkar2b (protein kinase, cAMP dependent regulatory, type II beta)
- Marchf3 (membrane associated ring-CH-type finger 3)
- Ttc28 (tetratricopeptide repeat domain 28)
- Cited2 (Cbp/p300-interacting transactivator, with Glu/Asp-rich carboxy-terminal domain, 2)
- Socs5 (suppressor of cytokine signaling 5)
- Ggct (gamma-glutamyl cyclotransferase)
- Fchsd2 (FCH and double SH3 domains 2)
- Rspry1 (ring finger and SPRY domain containing 1)
- Cpne2 (copine II)
- Smim30 (small integral membrane protein 30)
- Npy2r (neuropeptide Y receptor Y2)
- Vstm2l (V-set and transmembrane domain containing 2-like)
- Tnfaip8l3 (tumor necrosis factor, alpha-induced protein 8-like 3)

Down-regulated or lower (32):
- Lrrc7 (leucine rich repeat containing 7)
- Rimbp2 (RIMS binding protein 2)
- Scn1b (sodium channel, voltage-gated, type I, beta)
- Zfp365 (zinc finger protein 365)
- Cdr1os (cerebellar degeneration related antigen 1, opposite strand)
- Mrtfb (myocardin related transcription factor B)
- Slc24a2 (solute carrier family 24 (sodium/potassium/calcium exchanger), member 2)
- Apba2 (amyloid beta precursor protein binding family A member 2)
- Prickle1 (prickle planar cell polarity protein 1)
- Adcy1 (adenylate cyclase 1)
- Cacna1e (calcium channel, voltage-dependent, R type, alpha 1E subunit)
- Itpr1 (inositol 1,4,5-trisphosphate receptor 1)
- Il1rapl1 (interleukin 1 receptor accessory protein-like 1)
- Gpr158 (G protein-coupled receptor 158)
- Cap2 (cyclase associated actin cytoskeleton regulatory protein 2)
- Khdrbs3 (KH domain containing, RNA binding, signal transduction associated 3)
- Rgs7 (regulator of G protein signaling 7)
- Ncald (neurocalcin delta)
- Cacna1a (calcium channel, voltage-dependent, P/Q type, alpha 1A subunit)
- Pak1 (p21 (RAC1) activated kinase 1)
- Ensa (endosulfine alpha)
- Rgs17 (regulator of G-protein signaling 17)
- Srgap3 (SLIT-ROBO Rho GTPase activating protein 3)
- Gria3 (glutamate receptor, ionotropic, AMPA3 (alpha 3))
- Tnr (tenascin R)
- Amph (amphiphysin)
- Stxbp5l (syntaxin binding protein 5-like)
- Pbx1 (pre B cell leukemia homeobox 1)
- Syt7 (synaptotagmin VII)
- Entrep2 (endosomal transmembrane epsin interactor 2)
- Sirpa (signal-regulatory protein alpha)
- Gm48091

Gene list: Mouse 25 Sncg
